aldehyde-lyase activity
Saccharomyces cerevisiae S288C, Gene Ontology annotations

Catalysis of the cleavage of a C-C bond in a molecule containing a hydroxyl group and a carbonyl group to form two smaller molecules, each being an aldehyde or a ketone.

Identifier: GO:0016832
Parent terms: is a carbon-carbon lyase activity
Child terms with annotated genes: dihydroneopterin aldolase activity (1); fructose-bisphosphate aldolase activity (1); threonine aldolase activity (1); sphinganine-1-phosphate aldolase activity (1); fructose 6-phosphate aldolase activity (1); 2-hydroxyacyl-CoA lyase activity (1)
Aspect: molecular function
Evidence codes: IEA electronic annotation

Genes annotated directly (1):
- FBA1 (fructose-bisphosphate aldolase FBA1): enables, IEA

Further genes annotated to more specific terms (5):
- DPL1 (sphinganine-1-phosphate aldolase DPL1)
- FOL1 (trifunctional dihydropteroate synthetase/dihydrohydroxymethylpterin pyrophosphokinase/dihydroneopterin aldolase FOL1)
- GLY1 (threonine aldolase GLY1)
- PXP1 (putative indolepyruvate decarboxylase family protein)
- YMR027W (putative methyltransferase)
